NR1I3 (nuclear receptor subfamily 1 group I member 3)
Homo sapiens, ChEA3 tissue library, liver

Content: genes co-expressed with the factor in samples of this tissue

Co-expressed genes (300):
CAMKV UGT1A5 MTCO2P12 PSORS1C2 DRD5P2 RP11-554D15.2 SLIT1 TRIM54 SFTPD CST5 FOXG1 NR1I2 RP11-552J9.12 CTXN3 AC010975.2 GUCA2B LRFN2 OR2T34 SBK2 C11orf86 ONECUT1 TMEM248P1 AOC3 ADGRG2 MEIOB
MYBPC1 RNF157 USP2 NWD2 CSTP1 INHA PRODH2 NEFMP1 MUC5AC ASPNAT RAB26 RP11-690C23.4 CYP4F12 LYPD2 RP11-564C4.4 NR0B1 RP11-252I13.1 FAHD2A OACYLP RPSAP62 IVD HSD11B2 GLTPD2 RP11-319C21.1 SAPCD2P1
CTC-490E21.13 HAAO NEFH FOXA3 SUSD4 RP11-176H8.3 ACSF2 AGTR2 CACNA1H GAS2 SLC29A4P2 ASB9 STARD10 BDH1 TMT1AP1 ALDH2 SPON1 ADHFE1 ACOX2 HMGCL MAOB SLC6A12 DHCR24 CBS GSTA1
SLC25A13 TCEA3 GLYCTK HMGB3P11 PLA2G3 CRYL1 GRHPR GLYAT SLC25A20 SLC27A5 AGXT CMBL GCDH ACBD4 UPB1 CYP2A6 PTPN20CP ABCG5 C16orf89 NAGS RGN NRN1 DHRS1 HOGA1 HDHD5
GCGR SPRYD4 CYP4A11 RP11-3K16.1 PFKFB1 HMGCS2 GFOD2 SLC10A1 ASPG FTCD PBLD CDO1 FCGRT ASGR1 ECHDC2 SIRT5 KHK MTARC2 AZGP1P1 SERPINC1 C3P1 FXYD1 RBP5 AZGP1 HAO1
GSTZ1 KLKB1 SAT2 TMEM82 FOXRED1 TST PECR EPHX2 GCKR PROZ EDN3 BPHL BCKDHB PIPOX CYP2C9 NPW FMO3 SUOX CYB5A PROC SERPINA6 IL27 CLYBL OR7H1P F12
RIDA SERPINA4 TTC38 PCTP ACADL HADH LDHD CYP4F3 TMT1A ZNF385B PEX11A ADH1A OGDHL CHAD GBP7 SMIM14 HGFAC PON1 TMEM37 FETUB HAGH CYP2C8 ASPDH ACADS C16orf86
NDRG2 HAO2 RORC PCK2 PLIN5 NIT2 CTSZ SLC6A13 POR PXMP2 DAO BHMT2 GLYATL1 QDPR CAT TTC39A KLC4 FAAH SMOC1 HIBADH BDH2 GBA3 GALM ACOT12 TTC36
CIDEB CYP4F2 HSD11B1 CYP27A1 SELENOO HSD17B6 LCAT PHYHD1 ACAD8 PHYH FOLH1 ACSM2B ALDH7A1 SEC14L2 UROC1 GLS2 FAM149A MAT1A EVA1A ALDH8A1 ACAA2 PTMS IDNK GRB14 DHTKD1
CYP2J2 ABHD14B ADI1 NPC1L1 GNMT RDH16 A1BG CYP3A4 SIRT3 ETNK2 CFHR2 TMEM220 DIO1 ACSM2A SORD TOMM40L OXER1 PIGV PON3 PDK2 AMT SDHB NAXD MMUT CYP4A22
CH507-9B2.3 CYP39A1 SARDH RP5-966M1.6 GAMT CSAD FMO4 AADAT CCL16 ECI2 SHMT1 MOGAT2 APOC3 CD14 ALDH5A1 HPR ECHS1 SMIM19 CDH23 N4BP2L1 DMGDH SERPINA11 ADH6 OAF SEMA4G
ACY1 RP4-583P15.15 FOLH1B OTC CYP4V2 GYS2 SLCO2B1 BCHE ACADM PALM3 AMBP GOT2 SLC22A1 GJB1 PNPLA7 RANBP10 PAH SLC25A42 SFXN2 DDN PLPBP LECT2 SLC47A1 NMRK1 LRRC75B
